Organism: Xenopus laevis
Source: Gene Ontology annotations
Aspect: biological process
Evidence codes: ISS sequence or structural similarity

Genes annotated directly (1):
- ercc4.L (excision repair cross-complementation group 4 L homeolog): acts upstream of or within, ISS

GO term: negative regulation of telomere maintenance
Any process that stops, prevents, or reduces the frequency, rate or extent of a process that affects and monitors the activity of telomeric proteins and the length of telomeric DNA.
Identifier: GO:0032205
Synonyms: down regulation of telomere maintenance; down-regulation of telomere maintenance; downregulation of telomere maintenance
Parent terms: is a regulation of telomere maintenance; is a negative regulation of DNA metabolic process; is a negative regulation of chromosome organization
Regulates: negatively regulates telomere maintenance
